# CDX1 (caudal type homeobox 1)

Organism: Homo sapiens
Source: ChEA3 tissue library, pancreas
Content: genes co-expressed with the factor in samples of this tissue

Co-expressed genes (300):
BOLA3P3, CCL25, RBMY2TP, MUC2, RP11-77K12.7, C17orf78, XPNPEP2, PHGR1, RP11-281B1.2, KLK15, OR2G1P, MALRD1, NOS2, TLX1, RP11-320J16.1, UBE2V2P1, POGLUT2P1, AC010086.1, C3orf85, RP11-188P8.3, PTPRO, ASTL, RBMY2EP, KRT20, SP5,
GPA33, MYO1A, OXER1, ZNF511-PRAP1, NXPH4, RNF43, CKMT2, RP11-1267H10.4, BTNL3, TTBK1, RP11-507F16.1, WASF1P1, HAAO, RP11-379K17.9, MOGAT2, FCAMR, RP11-744J10.2, NOX1, AC255093.1, TMEM150B, CH17-39B16.5, RP1-203C2.2, AC010086.5, PRAP1, RPS29P12,
YBX2, RP11-43P8.2, RP11-666F17.2, RP11-407N8.4, PRYP2, LRP4, S100A11P1, ANO9, GUCY2C, DPEP1, SULT1A2, ACY3, LARP7P1, GULOP, VARS2, OR6V1, RP11-54I5.1, SLC7A9, HSD11B2, VDR, EPHB3, PCSK4, GPR15LG, SETD6P1, ANPEP,
CES2, RP11-467P22.5, IGHV3-22, TRABD2A, SULT2B1, IGHV3-6, URAD, CCL15, BUD31P2, BTNL8, AC022819.1, RP11-573C10.1, KCNQ1, MISP, PRORY, RNF186, PHB1P8, MLEC, RP3-344J20.1, OTC, PPP1R14D, EMX1, ETV4, KLK12, SLC12A2,
EXTL2P1, TRIM54, TMEM229A, RP11-972L6.2, VIL1, MYADML2, GGT6, PLA2G4F, HMGN1P20, MEP1A, TRIM15, RP11-535E8.2, KB-1247B1.1, ATP2C2, MKI67, UBE2V1P12, TIMM44, C5orf52, MPND, FRMD1, DQX1, CDK11B, CHST5, MTND2P39, NR1I2,
PLCB3, DHRS11, ARSDP1, RP11-557B9.1, ATP6V0CP1, YTHDF1P1, GMDS, BRME1, CTA-221G9.10, ARHGAP11B, CLUH, LRRC31, ADCK5, EPHB2, DEGS2, RP3-389A20.5, SULT1A3, RP11-488I4.2, LTK, CYP4F12, RP13-643D4.1, TTTY25P, HLA-T, COX6CP3, ESRRA,
GUCA2A, PRR5, MYB, ATP5MGP6, SF3A2, HSPA8P3, CEACAM18, GAPDHP17, RHOT1P2, NUDT19P4, PRR22, IGSF23, GOLIM4, RP11-253I19.4, TKFC, LGALS3, CDHR5, WNK4, PMFBP1, ROBO2P1, RP11-326A19.5, SLC35E4, AL137164.1, TRIM26, AMN,
RPL36P16, CC2D1A, HOXB9, NCLN, RP11-438E8.2, AC008171.1, FBXL6, TTC38, CCL15-CCL14, SERPINA15P, RP11-568K15.2, KIAA2013, GBA2, RBBP8NL, VWA2, ACADS, RP11-63K6.1, EIF3A, CLRN3, AC016142.1, AC104981.1, AL133335.1, RP11-548K12.9, FBLIM1, MIR1199,
MOGAT3, MLXIP, GNA11, COX6CP18, TMEM253, SPINK5, RP11-77K12.5, HNF1A, CLDN15, NCAPH2, SMARCA4, CD200R1L, CDK11A, RPL7AP72, EN2, IGHV1OR15-9, ADH6, OR5H7P, SNORC, RP11-14J16.1, SSR1P1, PTCHD3P3, CENPF, NDUFA3P3, CTC-479C5.11,
AF241726.2, RP11-424M22.1, EVPL, KIF16B, FP325331.1, LTBR, HOXA13, NOP2, DGAT2L7P, RCC2P2, PIF1, GRTP1, KLF4P1, DSG3, RP11-14J7.1, AC233755.2, RP11-38G5.3, RTKN, RP11-399K21.5, DGAT1, OPLAH, CUL1P1, SPZ1, USH1C, HOXB6,
RP11-210K20.6, MTCO3P43, ROCK2, CLDN3, TRABD, ATP5F1EP1, TRAJ44, RP5-979D14.1, PHF5AP1, LRFN4, TRAJ54, DNAJC19P7, SPMIP10, ATAT1, KIZ, EPN1, ACTMAP, AC009947.5, HECTD3, SLC22A23, COXFA4L2, AGAP7P, OR6L2P, MUC17, CHD4,
P2RY11, RP5-1049N15.2, CTAGE3P, CA9, AC062016.3, MRPS33P2, FABP5P6, PRP4K, PRSS48, NIFKP7, ENTREP2, RP11-19J3.5, C19orf25, UBL5P3, ATP2A1, PLAAT2, AGMAT, ZNF575, BDH1, ZNF775, MPST, TTPA, SHD, RP11-528A10.1, RETNLB
